Organism: Mus musculus
Source: Gene Ontology annotations
Aspect: biological process
Evidence codes: IDA direct assay; IEA electronic annotation; IGI genetic interaction; IMP mutant phenotype

Genes annotated directly (16):
- Cdk5r1 (cyclin dependent kinase 5, regulatory subunit 1): acts upstream of or within, IGI with Cdk5r2 PMID:11517264 | involved in, IEA
- Dab2ip (disabled 2 interacting protein): involved in, IMP PMID:23056358
- Mboat7 (membrane bound O-acyltransferase domain containing 7): acts upstream of or within, IMP PMID:23097495
- Ctnnb1 (catenin beta 1): acts upstream of or within, IMP PMID:20503375
- Adgrg1 (adhesion G protein-coupled receptor G1): involved in, IMP PMID:18509043
- Gli3 (GLI-Kruppel family member GLI3): acts upstream of or within, IMP PMID:21525285
- Nr2e1 (nuclear receptor subfamily 2, group E, member 1): acts upstream of or within, IMP PMID:15385616
- Reln (reelin): acts upstream of or within, IMP PMID:20847152 | involved in, IDA PMID:10880573
- Col3a1 (collagen, type III, alpha 1): involved in, IMP PMID:22235340
- Lrp8 (low density lipoprotein receptor-related protein 8, apolipoprotein e receptor): acts upstream of or within, IGI with Pafah1b1 PMID:17330141
- Socs7 (suppressor of cytokine signaling 7): acts upstream of or within, IMP PMID:24210661
- Cdk5 (cyclin dependent kinase 5): acts upstream of or within, IMP PMID:11517264
- Ulk4 (unc-51-like kinase 4): acts upstream of or within, IMP PMID:34235142
- Cdk5r2 (cyclin dependent kinase 5, regulatory subunit 2): acts upstream of or within, IGI with Cdk5r1 PMID:11517264 | involved in, IEA
- Pafah1b1 (platelet-activating factor acetylhydrolase, isoform 1b, subunit 1): acts upstream of or within, IGI with Lrp8 PMID:17330141
- Dcx (doublecortin): acts upstream of or within, IMP (occurs in hippocampus region) PMID:19342486

Further genes annotated to more specific terms (1):
Bmerb1

GO term: layer formation in cerebral cortex
The detachment of cells from radial glial fibers at the appropriate time when they cease to migrate and form distinct layer in the cerebral cortex.
Identifier: GO:0021819
Parent terms: is a anatomical structure formation involved in morphogenesis; part of cerebral cortex radial glia-guided migration
Child terms with annotated genes: negative regulation of cell motility involved in cerebral cortex radial glia guided migration (1)
